Transcription factor: BARX1 (BARX homeobox 1)
Species: Homo sapiens
Database: ChEA3 tissue library, muscle
Content: genes co-expressed with the factor in samples of this tissue

Co-expressed genes (300):
CYP26A1, EPO, ISM2, EFNA3, PLPPR5, SLC2A1, DDX41, GAD1, SERPINB9, ESPN, RAB20, GABRD, FOXA3, MCHR1, HILPDA, HTR1E, BHLHE23, PFKFB4, SEMA4B, KRT19, DISP3, GZMM, LEMD1, NYAP1, F2RL1,
INSIG2, GRIN3B, C2orf72, C8orf58, MXI1, LTB, LHX1, SYNDIG1L, RCOR2, FOXP4, TUBB2B, ZNF395, NMB, KIF5C, FZD10, SEMA3F, UNC5A, DUX4L20, DUX4L22, DUX4L23, DUX4L24, NDRG1, CCKBR, GUCA1A, KCNQ2,
SLC2A3, DDIT4, DLG4, ADCY8, VPS37D, CXCR4, SP6, KISS1R, GRIN2D, SNCB, C19orf67, KDM2B, PHF21B, CHRNA3, SULT4A1, RAB38, NEFL, EFNA4, NEURL3, ETV3, WDR45B, ALX1, CHSY1, BEND5, BBC3,
NHLH2, ATP5PBP4, EFNA2, PGM2, MTFP1, PSD2, ALOX15, AC009014.3, PRTG, FOXI3, PRR35, LYN, TET1, DSG2, ANKRD37, H3-3B, HDAC3, CBX2, TLX1, VN1R46P, SALL4, MAST1, HMX1, TVP23C-CDRT4, COX6CP7,
CPOX, FGF11, HOXD12, CCDC92B, SLC32A1, PHB1P17, TOMM20, SLC8A2, RP11-69M1.1, RNMT, SINHCAF, ZSCAN10, KCNN1, IGFBP2, RP11-56B16.2, CTD-2105E13.6, CDC42BPG, ZIC3, HIC2, TMEFF1, NRN1, TRIM71, KDM3A, MSANTD3-TMEFF1, FAM163A,
RP11-393K19.1, ARID3B, MAD2L2, CELSR3, PANX2, RTBDN, ZIC2, HOXB8, ERO1A, ANKS1A, FBL, GAPDH, KIF26A, ASIC2, RHOU, ATF3, EFNB1, SLC6A3, ELFN1, F12, GNG8, IGLON5, ENO2, DSC2, NUAK2,
LMNTD2, ENO1, JAKMIP1, MPP2, TGIF2, CYCSP8, KDM5B, LDHA, BAIAP3, FAM219A, EVX2, RYBP, CDH10, DLL3, CTBP2P3, FIGNL2, SH3BP1, GULP1, HNRNPA1, SLC39A2, ENTREP2, WDR54, DPPA2, KHDRBS1, SEC24A,
RP1-37E16.12, UNC119, DLX5, CTD-2266L18.1, CRH, PLEKHA8, SDCBP2, CD164L2, APBA2, ZNF581, NHSL3, HOXD11, ECEL1P1, PRAC1, CCT6A2P, LLNLF-173C4.2, PABPC1L2B, SALL3, CCNI, MRPL50P1, EIF3E, GPI, DARS1, BRWD3, CSRNP1,
JPH3, MMP28, OR6K6, TMEM88, SEPTIN3, BEND4, ARRDC3, CCDC33, PTPRN, KCNMB4, AGBL5, PHF24, EPOP, CAMSAP3, P4HA1, LIN28A, GPRC5C, PGK1, AC037459.4, ARHGEF16, AC093698.4, ANKZF1, BMF, CCNB1IP1, SUPT3H,
SP5, LRFN2, LINGO2, RP11-361A23.2, CCNG1, KDF1, NDNF, NCKIPSD, E2F5, SF3A2, STRA6, H1-0, NELFA, RPS6KA1, RP11-561C5.4, LHX8, GATA3, SSC4D, RIPK4, RPRM, FBXO17, KLF11, NKX3-2, XXBAC-BPGBPG24O18.1, PELI1,
MTA3, PRR5-ARHGAP8, MAP3K1, HLA-DQB1, FAM117B, LSR, CCNG2, FAM89A, RASSF7, TMEM92, CTBP2, PRMT2IP, DDX50, TLE3, ARB2BP, GPR101, C20orf96, NUDT10, PAICS, ANKRD33, KCNG3, AC010740.1, TMEM9, HOXA1, DLK2,
DGAT2L7P, BSG, OR7E85P, LAPTM4BP2, NRM, SEPTIN6, DACT1, GDAP1L1, RALGDS, DUSP9, MRGBP, NHERF1, TNFRSF10B, PTCH1, MDFI, ARID3A, ZNF516, AK4, DUSP15, DIO3, RPL14, ODAD3, C17orf107, PTBP3, PPFIA3
